Aniridia 2
Rattus norvegicus, Rat Genome Database disease ontology annotations

Identifier: DOID:9003911
Synonyms: AN2; ELP4-RELATED CONDITION
Parent terms: is a aniridia
Evidence codes: ISO sequence orthology

Genes annotated directly (1):
- Elp4 (elongator acetyltransferase complex subunit 4): ISO from OMIM; ISO from ClinVar PMID:25741868
